Organism: Homo sapiens
Source: miEAA, GO Annotations mature

microRNAs (2):
- hsa-miR-21-5p
- hsa-miR-145-5p

microRNA set: positive regulation of cellular response to hypoxia (GO:1900039)
